Relations of Homo sapiens BLK in MSigDB transcription factor motif sets, through Pathway Commons

BLK has its expression controlled by IRF1; IRF2.